Organism: Drosophila melanogaster
Source: Gene Ontology annotations
Aspect: molecular function
Evidence codes: IBA biological aspect of ancestor

Genes annotated directly: enables, IBA (5):
Sema1a Sema1b Sema2a Sema2b Sema5c

GO term: chemorepellent activity
Providing the environmental signal that initiates the directed movement of a motile cell or organism towards a lower concentration of that signal.
Identifier: GO:0045499
Synonyms: chemorepellant activity
Parent terms: is a receptor ligand activity
